# nucleolus

Organism: Homo sapiens
Source: Harmonizome dataset COMPARTMENTS Curated Protein Localization Evidence Scores
Set type: cellular component
Association: protein-cellular component associations by integrating evidence from manual literature curation
Measurement: association by literature curation

A small, dense body one or more of which are present in the nucleus of eukaryotic cells. It is rich in RNA and protein, is not bounded by a limiting membrane, and is not seen during mitosis. Its prime function is the transcription of the nucleolar DNA into 45S ribosomal-precursor RNA, the processing of this RNA into 5.8S, 18S, and 28S components of ribosomal RNA, and the association of these components with 5S RNA and proteins synthesized outside the nucleolus. This association results in the formation of ribonucleoprotein precursors; these pass into the cytoplasm and mature into the 40S and 60S subunits of the ribosome. (Gene Ontology, GO_0005730)

Genes (636):
FMN2, CHD7, MYO1C, VCX, UTP4, STK35, MRM2, C6orf89, ANG, DHX33, CENPW, DDX54, SDAD1, TOP2A, TOP2B, TP53, MED1, NOLC1, PML, DAXX, GET3, EIF6, BHLHE40, SENP3, MDFIC,
MKI67, KIF20B, KAT5, PYM1, FBXW7, SRP68, MDM2, TAF1B, PLK3, RPS3A, ZNF346, URB1, C1D, XPO1, SPIN1, NOC2L, EXOSC5, EXOSC4, EXOSC1, EXOSC3, EXOSC2, EXOSC9, WDR74, LIN28A, ARFGEF1,
KRT18, JMJD6, NMD3, COIL, PLSCR1, NSUN2, SBDS, FBLL1, PARN, DDX5, WRN, CDC14B, CDC14C, NOL11, MCRS1, GEMIN4, RCC2, PARP1, NONO, ZNF66, FGF13, PIN4, CBFA2T3, NOP58, NIFK,
STOX1, IPO5, PHLDA1, NOM1, DDX11, SETX, PPP1CA, PPP1CC, PPP1CB, VCX3B, GCFC2, RBM4B, XRN2, DDX11L8, RNF20, ADAR, MORF4L2, RPL11, CDK4, PA2G4, CIAPIN1, DDX18, RPF1, POP1, RRS1,
BRIX1, NOC3L, RPS9, RPS6, RPS7, ZPR1, BLM, PES1, TOP1, CEP85, HSPA8, HJURP, KAT6A, CCND2, MYC, POP5, DEDD2, UTP20, RBM14, POLA1, NPM1, NEK11, RBPJ, ISG20, SRP19,
PNMA1, TERT, ATXN7, WTAP, NOL3, NOL8, NOL9, APEX1, APTX, SIRT7, RBM19, RBBP6, STAU2, ERI1, INO80B, CLEC3B, RPS19, RPS14, RPS10, RPS13, OASL, TENT4B, DDX47, RRP36, GUK1,
NUCLEOLIN, GZF1, NHP2, BOP1, FRG1, RBM4, CTCF, MTREX, ABL1, PHF6, DHX15, AEN, DGCR8, ADARB1, TDP2, XRCC5, PHF2, DKC1, MPHOSPH6, NUDT16, ARL4A, ERCC6, FMR1, EEF1A1, TSPYL2,
RRP1, MPHOSPH10, SSRP1, EEF1G, WDR12, ZNF655, MEAF6, EXOSC10, RRP8, GAR1, PHF8, RPL3, FEN1, PINX1, PPID, PRKDC, ILF2, RGS2, ILF3, CERKL, PIMREG, KRR1, TRAIP, NOAZFP, C1QBP,
DROSHA, PRMT2, FBL, KLK6, DHX9, CDCA8, DIS3, S100A16, ASXL2, MYBBP1A, PNO1, RPS25, RSL1D1, HINT3, DDX46, TXN2, RBBP9, RBBP8, P3H4, RRN3, RBM34, AGAP2, RBBP5, DTL, BTN3A3,
PWP2, BCAR1, SRSF5, IP6K1, CRY1, KATNBL1, SIX1, RPAP2, FAM32A, RPAIN, MCM10, FXR1, TAOK2, CAMK4, GOLGA3, NUSAP1, SERGEF, PWP1, SNRPA, SRSF9, CAPG, SRP14, TSR1, NCF2, SMUG1,
OSBP, RBM28, RPP30, CRBN, TSG101, CXXC5, USP36, NIBAN2, ABCB8, CCDC106, NOL4, NOL6, MKNK2, HIF1A, PEX14, SAP30L, ZNF274, TREX1, NF2, HOMER2, THAP2, BYSL, USP28, ZNF506, NUAK1,
MED27, SEPTIN7, SEPTIN2, PARP2, ZCCHC7, ARID3A, ARFGAP2, CUTC, SDR9C7, TXNDC2, PRMT7, RASL11A, N4BP1, HEATR1, DEDD, GNL3, GNL2, MTDH, H1-10, RAE1, EZR, GATA3, TAF13, AATF, ABHD14B,
LY6K, MPHOSPH8, ACTL6B, NDEL1, DAP3, SRPK2, MRPS31, SPC24, ANAPC11, ZNF415, FOXK1, METTL1, SUB1, ZNF687, POP7, ELP3, SMC6, TXNRD1, MBIP, MAP1S, SNAPIN, PHF12, CDV3, GORAB, SNU13,
ERGIC2, SAPCD2, RPL10A, NIN, STAT1, NFIB, SP110, RBL2, LYAR, BCLAF1, FBXO11, PHAX, RPL21, ACSL5, AP1AR, EMG1, ZMYM4, RSPH4A, STX16, NFIC, RDM1, AFF4, RIF1, INO80C, MRPS9,
SMARCA4, POLR2G, POLR2F, SUMO1, ING3, UBLCP1, TAF4B, INO80E, MAD2L1BP, TRIM68, THUMPD3, MLLT1, CTSB, FANCA, FANCG, DMP1, TLE1, TFPT, REXO2, REXO4, RPL13, RPL18, NFATC3, NUB1, ORC1,
RECQL5, PPM1E, AGPS, VCX3A, SOCS7, PGRMC1, POLR1G, NSD2, CDKN2A, NOP16, RPL19, NLE1, BAZ2A, IWS1, TIMM13, MOB2, RNMT, STK24, KDM4A, CRACR2A, FMR1NB, FGF18, DNAJB9, POLR1F, HOMEZ,
CASK, TTF1, CPT2, DDX52, DDX50, DDX56, BPTF, ABTB1, BARD1, FOXJ2, TMX1, RPL5, RPL4, PTBP1, RPL9, PTPN6, SMG6, GRWD1, EEF1D, KIF18B, EIF3A, GTF3C1, SPATA2, NLRP5, GPRC5B,
RCN2, TRAF6, POLR1A, POLR1B, POLR1C, ELL3, KMT5A, BCL2L1, CCDC86, CBX5, SMARCB1, CSTB, SNX15, STAG2, STN1, IQSEC1, SRP54, XPO6, TBL3, SLAIN2, MDN1, UTP18, PITX1, GNL3L, ZNF622,
RNF111, SPTBN1, RREB1, MACROH2A1, MAN1A2, PYCARD, NUFIP1, FBXO32, CDCA7L, MRPL40, ACADVL, KDM7A, SPG11, SCAF11, TCOF1, XPC, NOP2, UTP3, TCEA1, PUM3, CDC5L, RGS12, STON2, NSUN5, MALT1,
SPATS2L, ZC3H14, RIOX2, RPP40, IFI16, PRRX1, SP100, NOP53, SLC7A5, EDF1, NOP14, CMPK1, PAFAH1B2, VPS25, SKP2, TULP3, KLHL7, SNRPB2, UTP11, USO1, MRTO4, PSPC1, AK9, TBCA, GPBP1,
MXI1, ELP1, NOP56, SLC29A2, PELP1, HELQ, BMAL2, CDKN2AIP, NOC4L, SREBF2, DIMT1, MRI1, CHCHD1, BMS1, PNKP, WDR55, HMGN5, PFDN2, TRIM41, S100A3, URB2, NANOG, NUP153, KIF2B, GTPBP4,
PLK1, ZNF146, PLK4, PCGF5, ZBTB33, TLK2, TACC2, TUT4, EBNA1BP2, VRK1, SIRT1, CCT5, STAG3, IMP3, IMP4, SLC30A5, UBTF, KDM2A, ESRRA, TNFAIP1, HAUS7, ZNF593, RPL36, RPL34, RPL35,
ATF3, SENP5, DDX24, NBN, TRA2A, DNTTIP1, DNTTIP2, NAA10, RPP38, RNF8, CHD3, TERF1, MIF4GD, ATRX, MYO10, RPS23, FTSJ3, RAD51, C2CD4B, MRPL23, RPS26, LARP4B, ZC3H15, ETV6, ETV4,
SURF2, SURF6, SNAPC3, KANSL3, IDH3G, DAB2, ARID5A, CENPQ, KRI1, UTP6, DDX21, CDK12, ACAT2, RRP15, WDR3, RRP1B, NOVA1, RRP12, POLR1E, POLR2K, POLR2H, POLR2L, RPS19BP1, POLR2E, POLR1D,
ELP2, POLR1H, RPS24, PRKRIP1, BTD, GTF2H5, MIDN, CARF, PUS1, HUS1, FGF22, ITPR1, CTSV, ITPR3, TYMS, UBE2I, HUS1B, MRO, EIF3L, OLA1, ZCCHC17, PRDX1, OXR1, RTF1, TAF1A,
RCL1, XRCC6, AOPEP, RPL23, GGN, ZMAT3, HAND1, NPM3, UTP15, POP4, HMOX1
